Organism: Mus musculus
Source: miEAA, GO Annotations indirect mature

microRNAs (16):
- mmu-miR-148a-3p
- mmu-miR-148b-3p
- mmu-miR-152-3p
- mmu-miR-17-5p
- mmu-miR-186-5p
- mmu-miR-1894-5p
- mmu-miR-1960
- mmu-miR-26a-5p
- mmu-miR-30e-5p
- mmu-miR-329-3p
- mmu-miR-362-3p
- mmu-miR-466f-3p
- mmu-miR-466i-3p
- mmu-miR-466m-3p
- mmu-miR-466o-3p
- mmu-miR-677-5p

microRNA set: regulation of trophoblast cell migration (GO:1901163)
